# regulation of lactation (GO:1903487)

Organism: Homo sapiens
Source: miEAA, GO Annotations indirect mature

microRNAs (19):
- hsa-miR-1199-5p
- hsa-miR-1270
- hsa-miR-132-3p
- hsa-miR-148a-5p
- hsa-miR-185-5p
- hsa-miR-2114-3p
- hsa-miR-335-5p
- hsa-miR-3616-5p
- hsa-miR-4306
- hsa-miR-4531
- hsa-miR-4635
- hsa-miR-4644
- hsa-miR-4670-3p
- hsa-miR-5192
- hsa-miR-573
- hsa-miR-620
- hsa-miR-6751-3p
- hsa-miR-6823-3p
- hsa-miR-7-5p
